Organism: Methylotuvimicrobium buryatense 5GB1
Source: iModulonDB, dataset modulome
Method: independent component analysis of an RNA expression compendium
Expression variance explained: 6.90%

Member genes:
- EQU24_RS10515: hypothetical protein
- EQU24_RS10520: chemotaxis protein CheW [Cell motility]
- EQU24_RS10525: methyl-accepting chemotaxis protein [Signal transduction mechanisms]
- EQU24_RS10530: chemotaxis protein CheA [Cell motility]
- EQU24_RS10535: STAS domain-containing protein [Signal transduction mechanisms]
- EQU24_RS10540: response regulator [Signal transduction mechanisms]
- EQU24_RS10545: hypothetical protein [Cell motility]
- EQU24_RS10550: PAS domain S-box protein
- EQU24_RS10565: response regulator [Signal transduction mechanisms]
- EQU24_RS10575: chemotaxis response regulator protein-glutamate methylesterase [Cell motility]
- EQU24_RS10580: protein-glutamate O-methyltransferase CheR [Coenzyme transport and metabolism]
- EQU24_RS10605: anti-sigma regulatory factor [Signal transduction mechanisms]
- EQU24_RS10610: STAS domain-containing protein [Signal transduction mechanisms]
- EQU24_RS10615: STAS domain-containing protein [Signal transduction mechanisms]
- EQU24_RS10620: hypothetical protein [Cell motility]
- EQU24_RS10625: response regulator [Signal transduction mechanisms]
- EQU24_RS10630: hypothetical protein
- EQU24_RS10635: chemotaxis protein CheA [Signal transduction mechanisms]
- EQU24_RS10640: response regulator [Transcription]
- EQU24_RS10645: protein-glutamate O-methyltransferase CheR [Coenzyme transport and metabolism]
- EQU24_RS10650: HEAT repeat domain-containing protein [Energy production and conversion]
- cheB (EQU24_RS10655): chemotaxis-specific protein-glutamate methyltransferase CheB [Cell motility]
- EQU24_RS10660: chemotaxis protein CheW [Cell motility]
- EQU24_RS10665: chemotaxis protein [Cell motility]
- EQU24_RS12805: IS4 family transposase [Replication, recombination and repair]
- EQU24_RS16040: ISNCY family transposase [Replication, recombination and repair]

iModulon: 36 iModulon
Category: Uncharacterized
